Organism: Rattus norvegicus
Source: Rat Genome Database, Mammalian Phenotype annotations

Genes whose perturbation gives this phenotype (1):
- Ngly1 (N-glycanase 1): PMID:32259258

Phenotype: axonal dystrophy
axon degeneration that may result from genetic abnormalities or inadequate or faulty metabolism
Identifier: MP:0003225
Parent terms: is a axon degeneration
